Set: PMC2238789__F5
Species: Homo sapiens
Database: Harmonizome dataset PFOCR Pathway Figure Associations 2023
Description: Interactions of known PD genes (marked yellow) with the priority genes of this study (Pathway Figure Optical Character Recognition, )
Study: PMC2238789
Link: https://pfocr.wikipathways.org/figures/PMC2238789__F5.html
Set type: pathway

Genes (8):
SNCG, SYP, SNCA, SNCB, PIN1, EN1, TH, THY1
